RNA polymerase I general transcription initiation factor activity
Aspergillus nidulans FGSC A4, Gene Ontology annotations

A general transcription initiation factor activity that contributes to transcription start site selection and transcription initiation of genes transcribed by RNA polymerase I. Factors required for RNA polymerase I transcription initiation include upstream activation factor (UAF), core factor (CF), TATA binding protein (TBP) and RRN3. In all species characterized, RNA polymerase I transcribes a large polycistronic transcript that is processed into several mature rRNAs (3 or 4 depending on the species), including the large subunit rRNA (28S in humans), the small subunit rRNA (18S in humans), as well as one or two additional smaller rRNAs (the 5.8S rRNA in humans). In most species, this large rRNA transcript is the sole product of RNA polymerase I. However there are rare exceptions, such as Trypanosoma brucei, where RNA polymerase I also transcribes certain mRNAs.

Identifier: GO:0001181
Synonyms: general RNA polymerase I transcription factor activity; RNA polymerase I transcription general initiation factor activity
Parent terms: is a general transcription initiation factor activity
Aspect: molecular function
Evidence codes: IBA biological aspect of ancestor; IEA electronic annotation

Genes annotated directly (4):
- ANIA_00312 (rDNA-binding RNA polymerase I transcriptional factor): contributes to, IBA | enables, IEA
- ANIA_01842 (uncharacterized protein): enables, IBA
- ANIA_05921 (uncharacterized protein): enables, IEA
- ANIA_06706 (uncharacterized protein): contributes to, IBA
